Organism: Homo sapiens
Source: DisGeNET, all sources
Class: Congenital Abnormality

Score 0.1 to 0.3 (1):
ELOVL4

Score below 0.1, mostly text-mined (38):
- ABCA4 (ATP binding cassette subfamily A member 4)
- PRPH2 (peripherin 2)
- CDH3 (cadherin 3)
- TST (thiosulfate sulfurtransferase)
- PROM1 (prominin 1)
- EFEMP1 (EGF-like fibulin extracellular matrix protein 1)
- CRX (cone-rod homeobox)
- PRPH (peripherin)
- IMPG1 (interphotoreceptor matrix proteoglycan 1)
- RDH5 (retinol dehydrogenase 5)
- ALDH3A2 (aldehyde dehydrogenase 3 family member A2)
- AMD1 (adenosylmethionine decarboxylase 1)
- AMD1P2 (adenosylmethionine decarboxylase 1 pseudogene 2)
- CDKN2A (cyclin dependent kinase inhibitor 2A)
- CDKN2D (cyclin dependent kinase inhibitor 2D)
- CTNNA1 (catenin alpha 1)
- ECM1 (extracellular matrix protein 1)
- EGF (epidermal growth factor)
- ERG (ETS transcription factor ERG)
- F9 (coagulation factor IX)
- GNB3 (G protein subunit beta 3)
- GNGT2 (G protein subunit gamma transducin 2)
- GUCA1A (guanylate cyclase activator 1A)
- IL2RG (interleukin 2 receptor subunit gamma)
- PEX1 (peroxisomal biogenesis factor 1)
- REG1A (regenerating family member 1 alpha)
- ROM1 (retinal outer segment membrane protein 1)
- RPGR (retinitis pigmentosa GTPase regulator)
- RPE (ribulose-5-phosphate-3-epimerase)
- TIMP3 (TIMP metallopeptidase inhibitor 3)
- TSPAN7 (tetraspanin 7)
- BEST1 (bestrophin 1)
- CRB1 (crumbs cell polarity complex component 1)
- IL23A (interleukin 23 subunit alpha)
- PITPNM3 (PITPNM family member 3)
- MFSD8 (major facilitator superfamily domain containing 8)
- EYS (EGF-like photoreceptor maintenance factor)
- H3P13 (H3 histone pseudogene 13)

Disease: Hereditary macular dystrophy
UMLS: C0339508
